Organism: Homo sapiens
Source: ChEA3 tissue library, skin
Content: genes co-expressed with the factor in samples of this tissue

Co-expressed genes (300):
GAREM1, TJP1, CREG1, GAB1, SACK1B, AC021106.1, ABCA12, DICER1, MFSD6, GUCY2C, IL36B, CWH43, MAP7, MUC15, STRN, ZNF770, RMND5A, MPP7, KLK7, ARHGAP32, ATP11B, NCCRP1, LIPK, PANK3, CLIP1,
RELCH, FHIP1A, CXADR, IL36RN, DSC1, CCDC6, ELOVL7, ESRP1, LGALSL, SLC39A2, LRRC8B, DLX5, ARG1, PLXDC2, POF1B, TMPRSS11F, WASL, ALOX12B, ABLIM1, MAL2, FOXN3, KLF3, EPB41L4B, HIPK3, LIPN,
CDSN, MCUR1, NCOA3, CDS1, PERP, SPTSSB, C21orf91, MXD1, RAB27B, RAB10, MED13, EFCAB14, SLK, TCP11L2, BPIFC, TTC9, SLC39A6, IDE, JMY, ARL5A, MEGF9, GSDMA, CD2AP, SLC5A1, MBNL3,
DSG1, EIF4EBP2, CSTA, UNC93A, USP6NL, VSNL1, RDH12, CLCA2, CCSER2, EXPH5, FBXO45, MYO5B, FAM135A, MAP2, SLAIN2, PPM1L, PELI1, ANKRD22, ZNF750, TRIM33, LIPM, DSC3, LYPD5, HOOK1, KIAA1143,
DSC2, FAM89A, RTN3, ATP6V1C2, MPZL2, CTNND1, HOMER1, PNRC1, CAST, MXI1, EPHX3, SDR42E1, CSDE1, SH3BGRL2, LRATD1, ITM2B, YES1, C1orf21, HSD17B4, MYZAP, VWA5A, ELOVL4, ALDH3A2, TIAM1, SPOPL,
YOD1, P2RY1, USP25, DOCK9, GRHL1, OR2A3P, PDCD6IP, AFTPH, CASP14, CPEB4, NIPAL2, SP1, PRRG4, SLC22A23, APPL1, RHOT1, ABHD17B, BICD2, PLBD1, TTC39B, FCER1A, XKRX, SERPINB13, NIPAL1, ADIPOR1,
CERS3, SCEL, KLK1, VAV3, SLC44A1, STEAP4, USP38, SP3, SGPP2, TAF4B, MTRNR2L12, FBXO28, ZNRF2, OSBPL8, FBXW11, FEM1B, PIK3C2A, PRDM1, EMB, KPRP, DUSP16, AIF1, CLCA4, BRAF, PTGER3,
ESYT3, FOXO1, SPINK5, FAM110C, TPRG1, PRKCI, ARHGAP5, MRGPRX2, BLNK, MAPK6, ABI1, CHMP1B, DSP, GRHL3, PTBP3, NECTIN4, LANCL1, ZDHHC20, RAB11FIP1, RPL31P20, DDI2, ATL2, CYP2C18, NEBL, SAMTOR,
LCE6A, ZSCAN31, SH3D19, CLDN1, GPBP1L1, RAP2A, LY6G6C, C12orf56, ARAP2, S100A7A, MAP3K2, CAPNS2, MIER3, PGLYRP3, RNASE6, SDR16C5, AFDN, ANXA9, WWC1, ZBTB7C, MPZL3, RNF144B, DENND2C, MFAP3L, SPRR2G,
GFAP, AFF1, ZBTB33, RCOR1, ITSN2, NMNAT3, EXOC6B, RNF11, EIF4B, PAFAH1B1, CXCL14, NCOA2, SCYL2, KLHL24, UBE2D3, RANBP9, NDRG4, ENDOD1, PALMD, GNAI1, FLVCR2, NUDT4, A2ML1, LNX1, BACH1,
HOPX, CCDC186, TPT1, SRD5A3, PLEKHG1, WAPL, RAB11A, ATP13A4, MREG, MTRNR2L8, HECTD1, CYP39A1, DSG3, SLC49A4, TMEM86A, CDKN2B, PIK3C2B, AADACL2, USP2, RP11-712B9.5, DHX32, STOX2, SERINC5, RORA, ARHGEF12,
PLEKHF2, EP300, GRIP1, MAP3K1, FAM25A, MED14, SESN3, LCE1E, LCE2A, ROBO1, LONRF1, ATP7A, PER3, TET2, MAP4K3, ACOX1, SPRR2A, IL22RA1, EPS15, HPGD, CHODL, IL18, ZBTB14, ADGRL2, RPL31

Transcription factor: ATMIN (ATM interactor)
